Organism: Homo sapiens
Source: Enrichr library Rare Diseases AutoRIF ARCHS4 Predictions
Set type: genes associated with a disease
Resource: https://amp.pharm.mssm.edu/geneshot/

Genes (200):
ADAMTSL3, ADGB, AGBL2, AK7, ANKRD66, APOBEC4, ARMC3, ASB3, C11orf16, C11orf97, C1orf87, C2orf81, C6orf118, CABCOCO1, CAPS2, CAPSL, CC2D2A, CCDC122, CCDC146, CCDC17, CCDC190, CCDC30, CCDC33, CCDC40, CCDC60,
CCDC78, CD164L2, CDHR3, CDHR4, CEP126, CETN2, CFAP100, CFAP126, CFAP157, CFAP206, CFAP221, CFAP263, CFAP276, CFAP43, CFAP44, CFAP45, CFAP46, CFAP52, CFAP53, CFAP54, CFAP57, CFAP65, CFAP69, CFAP70, CFAP74,
CFAP90, CFAP91, CHST6, CHST9, CIBAR2, CIMAP3, CIMIP1, CLXN, CNGA4, CR392000.1, CYP2F1, CYP4B1, DCDC1, DCDC2B, DNAAF1, DNAH10, DNAH11, DNAH12, DNAH2, DNAH3, DNAH5, DNAH6, DNAH7, DNAH9, DNAI1,
DNAI2, DNAL1, DNALI1, DRC1, DRC3, DRC7, DRC9, DTHD1, DYDC2, DYNLRB2, ECT2L, EFCAB12, EFCAB6, EFHB, EFHC1, EPB41L4A, ERICH3, FAM216B, FAM227A, FAM228B, FAM47E, FAM81B, FANK1, FBXL2, FHAD1,
FOXJ1, FRK, FRMPD2, FSIP2, FTO, FYB2, GAS2L2, HOATZ, HTN1, HYDIN, IFT172, IFT22, IFT38, IFT81, INTU, KIAA1328, KIAA2012, KIF19, LDLRAD1, LRRC10B, LRRC23, LRRC46, LRRC71, LRRC74B, LRTOMT,
MAP3K19, MARCHF10, MCF2L2, MDH1B, MIPOL1, MORN3, MORN5, MS4A8, MYCBPAP, NEK10, NME5, NPHP1, NWD1, ODAD1, ODAD2, ODAD3, ODF2L, OSCP1, PLEKHA5, PLEKHG7, PLEKHS1, PPIL6, RABL2A, RFX3, ROPN1L,
RP11-467J12.4, RPAP2, RSPH1, RSPH10B, RSPH10B2, RSPH4A, SANBR, SAXO2, SCGB1A1, SNTN, SPA17, SPAG16, SPAG17, SPAG6, SPAG8, SPATA17, SPATA18, SPATA6L, SPEF1, SPEF2, SRGAP3, STK33, TCTN1, TCTN2, TEKT1,
TEKT2, TEX9, TIPE1, TMEM212, TMEM231, TMEM232, TMEM67, TOGARAM2, TPPP3, TSPAN19, TTC21A, TTC29, TTLL9, TUBA4B, TUSC3, UBXN10, VWA3A, VWA3B, WDR19, WDR38, WFDC6, WTIP, ZBBX, ZMYND10, ZNF471

Set: Bardet-Biedl syndrome
